Gene set: PMC6996360-HEP4-4-219-s001.xlsx-M0 M5-down-Ensembl Gene Name
Species: Homo sapiens
Database: Enrichr library Rummagene signatures
Study: PMC6996360
Set type: gene sets mined from supplementary tables of open-access papers
Resource: https://rummagene.com/

Labelled down (17):
- AMY1A (amylase alpha 1A)
- AMY1B (amylase alpha 1B)
- AMY1C (amylase alpha 1C)
- AMY2A (amylase alpha 2A)
- AMY2B (amylase alpha 2B)
- AVL9 (AVL9 cell migration associated)
- CFAP74 (cilia and flagella associated protein 74)
- CMSS1 (cms1 ribosomal small subunit homolog)
- CPA1 (carboxypeptidase A1)
- DPEP1 (dipeptidase 1)
- ISYNA1 (inositol-3-phosphate synthase 1)
- OTOP1 (otopetrin 1)
- PAQR4 (progestin and adipoQ receptor family member 4)
- SAA1 (serum amyloid A1)
- SAA2 (serum amyloid A2)
- SYTL2 (synaptotagmin like 2)
- ZP2 (zona pellucida glycoprotein 2)
